chr1 6695420 6740591
Arabidopsis thaliana, miEAA, miRBase Cluster precursor

microRNAs (2):
- ath-MIR169h
- ath-MIR864
